# regulation of adenylate cyclase-inhibiting adrenergic receptor signaling pathway

Organism: Homo sapiens
Source: Gene Ontology annotations
Aspect: biological process
Evidence codes: IEA electronic annotation; ISS sequence or structural similarity

Any process that modulates the frequency, rate or extent of an adenylate cyclase-inhibiting adrenergic receptor signaling pathway activity. An adrenergic receptor signaling pathway is the series of molecular signals generated as a consequence of an adrenergic receptor binding to one of its physiological ligands.

Genes annotated directly (3):
- MIR133A1 (microRNA 133a-1): involved in, ISS (occurs in cardiac muscle cell; part of regulation of heart rate by hormone)
- MIR30E (microRNA 30e): involved in, ISS (occurs in cardiac myoblast; part of regulation of cardiac muscle contraction)
- RGS2 (regulator of G protein signaling 2): involved in, ISS (part of positive regulation of cardiac muscle contraction); IEA

Identifier: GO:0071877
Synonyms: regulation of adrenergic receptor signaling pathway; regulation of adrenergic receptor signalling pathway
Parent terms: is a regulation of G protein-coupled receptor signaling pathway
Regulates: regulates adenylate cyclase-inhibiting adrenergic receptor signaling pathway
